# regulation of copper ion transmembrane transport

Organism: Xenopus tropicalis
Source: Gene Ontology annotations
Aspect: biological process
Evidence codes: IBA biological aspect of ancestor

Any process that modulates the frequency, rate or extent of copper ion transmembrane transport.

Genes annotated directly (1):
- slc31a2 (solute carrier family 31 member 2): involved in, IBA

Identifier: GO:1902311
Synonyms: regulation of copper cation transmembrane transport; regulation of copper ion membrane transport
Parent terms: is a regulation of metal ion transport; is a regulation of monoatomic cation transmembrane transport
Regulates: regulates copper ion transmembrane transport
